infection; postoperative complications
Homo sapiens, Harmonizome dataset GAD Gene-Disease Associations

disease cluster belonging to disease group infection (Genetic Association Database)

Set type: disease
Association: gene-disease associations curated from genetic association studies
Measurement: genetic association by data aggregation from genome-wide association and other genetic association studies

Genes (13):
- IL1RAP (interleukin 1 receptor accessory protein)
- IL4 (interleukin 4)
- IL1R1 (interleukin 1 receptor type 1)
- TGFB1 (transforming growth factor beta 1)
- IFNG (interferon gamma)
- IL4R (interleukin 4 receptor)
- IL10 (interleukin 10)
- IL2 (interleukin 2)
- IL12B (interleukin 12B)
- IL1A (interleukin 1 alpha)
- TNF (tumor necrosis factor)
- IL6 (interleukin 6)
- IL1B (interleukin 1 beta)
